GO term: endosome to lysosome transport via multivesicular body sorting pathway
Species: Drosophila melanogaster
Database: Gene Ontology annotations
Description: The directed movement of substances from endosomes to lysosomes by a pathway in which molecules are sorted into multivesicular bodies, which then fuse with the lysosome.
Identifier: GO:0032510
Synonyms: endosome to lysosome transport via MVB sorting pathway
Parent terms: is a endosome to lysosome transport; is a endosome transport via multivesicular body sorting pathway
Aspect: biological process
Evidence codes: IBA biological aspect of ancestor; IDA direct assay; IMP mutant phenotype

Genes annotated directly (5):
- Mon1 (Monensin sensitivity 1): involved in, IMP PMID:23418349; IBA
- Ccz1 (Caffeine, calcium, zinc sensitivity 1): involved in, IDA PMID:23418349
- Rab7 (Rab7): involved in, IDA PMID:23418349
- Mvb12 (Multivesicular body subunit 12): involved in, IBA
- car (carnation): involved in, IMP PMID:12743107
